basic amino acid transport
Schizosaccharomyces pombe, Gene Ontology annotations

The directed movement of basic amino acids, amino acids with a pH above 7, into, out of or within a cell, or between cells, by means of some agent such as a transporter or pore.

Identifier: GO:0015802
Parent terms: is a amino acid transport
Child terms with annotated genes: lysine transport (4); L-histidine transport (3); basic amino acid transmembrane transport (14)
Aspect: biological process
Evidence codes: IBA biological aspect of ancestor; IMP mutant phenotype

Genes annotated directly (4):
- fnx1 (vacuolar amino acid transmembrane transporter Fnx1): involved in, IBA
- fnx2 (vacuolar amino acid transmembrane transporter Fnx2): involved in, IBA
- stm1 (G-protein-coupled receptor Stm1): involved in, IMP PMID:33189720
- vba2 (vacuolar amino acid uptake transporter): involved in, IBA

Further genes annotated to more specific terms (10):
- avt5 (vacuolar amino acid transmembrane transporter Avt5)
- avt3 (vacuolar amino acid transmembrane transporter Avt3)
- SPOM_SPAC1399.02 (transporter)
- btn1 (battenin CLN3 family protein)
- SPOM_SPAC4C5.03 (multispanning membrane protein, CTNS/PQ domain protein)
- SPOM_SPBC16A3.17C (transporter)
- vsb1 (sulfate transporter)
- SPOM_SPAC2E12.03C (vacuolar basic amino acid transmembrane transporter)
- cat1 (plasma membrane arginine/lysine amino acid transmembrane transporter Cat1)
- SPOM_SPAC3H1.06C (transporter)
